Organism: Homo sapiens
Source: ChEA3, Enrichr query co-occurrence library
Content: the 300 genes that most often appear with the factor in gene lists submitted for enrichment analysis

Co-occurring genes (299):
NCOA3, KMT2C, NIPBL, ATRX, INSL6, PHIP, CHD9, BPTF, ZNF292, BIRC6, NFAT5, CHD6, PRRC2C, MYCBP2, MACF1, JMJD1C, WNK1, LCOR, KMT2A, ASH1L, DST, SMG1, CEP350, ARID1A, AFF4,
NSD1, RANBP2, TNRC6B, MED13, PDPK1, NF1, BCLAF1, SETD2, NCOR1, TAOK1, CREBBP, HNRNPU, EP300, ZNF638, TPR, ANKRD17, USP34, TRIP12, TRAF3, PBRM1, ANKRD12, SETX, SPEN, ATM, RSF1,
LPP, USP9X, HUWE1, UTRN, CHD2, NUFIP2, ARID4B, EPRS1, BAZ2B, HOOK3, UBR5, BRWD1, APC, AKAP13, QSER1, CHD7, SRCAP, TET2, ZMYM2, MED13L, PHF3, MYO9A, REV3L, MBNL1, POLR1G,
MBD1, PXDN, AHNAK, AHCTF1, AKAP9, BBX, SRRM2, ERBIN, ARID2, BOD1L1, RREB1, HECTD1, ZMYND8, HELZ, EGR1, TRPM7, PHC3, ROCK2, VPS13B, FRYL, HERC1, IGF1R, PIK3C2A, PTPN18, SON,
ZFHX3, SCAF11, RICTOR, ANKRD11, NKTR, VPS13C, COLEC11, SPAG9, MATR3, ATF7IP, ZMYM4, SPTBN1, FLNB, STAG2, CCDC88A, MDN1, PIK3R1, RBM39, SF3B1, BMPR2, XPO1, TRIM33, NCOA2, NFIB, UBN2,
THOC2, TCF12, ZNF148, HOOK2, DICER1, PUM1, KDM5A, DYNC1H1, VPS13A, DDR2, CREB1, DDX17, KAT6A, ARID5B, NLRP6, RBM26, ARHGAP5, TNPO1, PRKDC, DMXL1, SYNE2, FOXP1, PPP1R12A, ASXL2, CHD1,
NUP153, PRP4K, TRPS1, LRIG1, LNPEP, KMT2E, WDFY3, NBEAL1, CDK12, ROCK1, FUBP1, PNISR, ATAD2B, SMC3, KIF1B, EEA1, HOOK1, PDS5B, SMARCC1, TRIO, CDC42BPA, KAT6B, CBX5, SMCHD1, CLTC,
AURKB, CLOCK, HIPK3, MKI67, OSBPL8, TRIP11, RBM25, PIKFYVE, AFF1, ZEB1, TASOR2, TCF7L2, TOP1, FNDC3A, MDM4, PKN2, SBNO1, FAT1, POLR1B, PDS5A, CUX1, CNOT1, PRRC2B, TJP1, LRP6,
CHD4, OGT, TBL1XR1, PUM2, SLC4A7, ZBTB20, NR3C1, DMTF1, TOP2B, RB1CC1, EIF6, MIB1, DIDO1, OTUD4, SP3, JUN, FYN, NCOR2, CEP170, SUZ12, HSP90AA1, MAP3K1, HHAT, ARHGEF12, UBE3A,
CTDSP2, TNRC6A, DDX3X, RERE, LARP4, NRIP1, LUC7L3, KIF5B, CAPRIN1, IQGAP1, AAK1, GOLGA4, AKAP11, SLC38A1, GIGYF2, DHX9, DMXL2, SHPRH, KIDINS220, LYST, MKLN1, EIF4G3, HNRNPA2B1, TTC3, ARID1B,
SMARCA2, RC3H2, TOP2A, GTF2I, KLHL24, SOS1, ZBTB44, PRKCSH, SMARCA5, TRRAP, ANKHD1, CCAR1, CHD8, EP400, MTF2, MAP4K4, KDM5B, ATP2B1, CDK13, DDX21, BHLHE40, SLC38A2, ARFGEF1, HNRNPH1, EFNA2,
ZEB2, PSD3, SP1, XRN1, POU2F1, CBL, BAZ1A, IL6ST, PLEC, RNF213, MCM2, PCF11, ASCC3, TASOR, CCNT2, RC3H1, KTN1, ZKSCAN1, SLTM, RAPGEF6, HIF1A, UBXN7, AFDN, INO80D

Transcription factor: MGA (MAX dimerization protein MGA)
